Phenotype: dorsocentral bristle
Species: Drosophila melanogaster
Database: FlyBase phenotype annotations (phenotypic class, or the anatomical structure affected)
Description: A large, dorso-centrally located macrochaeta of the scutum. There are two pairs of these, anterior and posterior.
Identifier: FBbt:00004306
Synonyms: dorsocentral seta
Parent terms: is a macrochaeta; is a adult thoracic mechanosensory chaeta; is a bristle of mesothoracic tergum; part of scutum
Child terms with annotated genes: anterior dorsocentral bristle (13); posterior dorsocentral bristle (13)

Genes whose perturbation gives this phenotype (41):
- ac (achaete): ac<Sm.0.9> (increased number) PMID:21041480; ac<3> (precursor) PMID:2044964; ac<3> (precursor)
- amos (absent MD neurons and olfactory sensilla): amos<Tft> (increased number)
- ap (apterous): ap<KO1> PMID:37804590; ap<KO2> PMID:37804590
- boca (boca): boca<1> (somatic clone) PMID:12581524
- brc (brachymacrochaetae): brc<1>
- Bx (Beadex): Bx<D110> (increased number) PMID:18329012; Bx<D132> (increased number) PMID:18329012
- C62 (C62): C62<C62> PMID:1627479
- Chi (Chip): Chi<E> PMID:11090617; Chi<E> PMID:20580820; Chi<E> PMID:16141224; 4 more
- Cma (Comma): Cma<1>
- CtBP (C-terminal Binding Protein): CtBP<EY03427> (increased number) PMID:18773887
- dft (deformed tergites): dft<1>
- Dif (Dorsal-related immunity factor): Dif<1> PMID:18000549
- ed (echinoid): ed<4.12> (ectopic) PMID:14627723
- emc (extra macrochaetae): emc<11> (ectopic) PMID:15572148
- Fas2 (Fasciclin 2): Fas2<EB112> (somatic clone, increased number) PMID:19141676
- gbb (glass bottom boat): gbb<4> PMID:10353905; gbb<1> PMID:10353905
- Iswi (Imitation SWI): Iswi<2> PMID:16141224
- MED1 (Mediator complex subunit 1): MED1<O2> (somatic clone - Minute background) PMID:30670567
- MED19 (Mediator complex subunit 19): MED19<2> (absent, somatic clone - tissue specific) PMID:32737196
- mir-bft (bereft): mir-bft<225> PMID:12019237; mir-bft<6> PMID:12019237; mir-bft<24> PMID:12019237
- N (Notch): N<Ax-M1> PMID:15703278; N<spl-1> PMID:10191054; N<Ax-1> PMID:9857191
- osa (osa): osa<E17> (increased number) PMID:12629041; osa<14060> (increased number) PMID:12629041; osa<616> (increased number) PMID:12629041
- pnr (pannier): pnr<V1> PMID:8824191; pnr<VX4> PMID:18773887; pnr<VX1> PMID:8807299; 23 more
- put (punt): put<10460> PMID:10049571; put<135> PMID:10049571
- pyd (polychaetoid): pyd<66>
- Rel (Relish): Rel<E20> (ectopic) PMID:18000549
- S (Star): S<Kojak> PMID:10068471
- sc (scute): sc<3>; sc<+mDC> PMID:9649507; sc<Hw-59g>
- sca (scabrous): sca<BP2> (ectopic) PMID:14627723
- sna (snail): sna<Sco>
- Spc25 (Spc25): Spc25<1> PMID:6776006; Spc25<A34-1> PMID:6776006; Spc25<3> PMID:6776006
- stan (starry night): stan<E59> PMID:10556092
- TBPH (TAR DNA-binding protein-43 homolog): TBPH<Δ142> (increased number) PMID:23042786; TBPH<Q367X> (increased number) PMID:23042786
- tou (toutatis): tou<2> PMID:16141224; tou<1> PMID:16141224
- tup (tailup): tup<d03613> (increased number) PMID:16259974; tup<isl-1> (somatic clone, increased number) PMID:16259974
- Two-b (Two bristles): Two-b<1>
- Uba1 (Ubiquitin activating enzyme 1): Uba1<B1> PMID:23382794
- upt (upturned bristles): upt<1>
- ush (u-shaped): ush<rev24> PMID:15572148; ush<hs.PC> (heat sensitive) PMID:9367989; ush<rev24> PMID:9367989; 5 more
- wdn (wings down): wdn<181> (maternal effect) PMID:1592256; wdn<48> (maternal effect) PMID:1592256
- Zw10 (Zeste-white 10): Zw10<4> PMID:4631596; Zw10<5> PMID:4631596

Further genes annotated to more specific terms (13):
- H (Hairless)
- Arpc1 (Actin-related protein 2/3 complex, subunit 1)
- Dscam1 (Down syndrome cell adhesion molecule 1)
- Hsp83 (Heat shock protein 83)
- Arp3 (Actin-related protein 3)
- sv (shaven)
- Brd (Bearded)
- dally (division abnormally delayed)
- M(2)58F (Minute (2) 58F)
- M(3)99E (Minute (3) 99E)
- M(3)96CF (Minute (3) 96CF)
- Pri (Prickly)
- wg (wingless)
